negative regulation of lymphocyte proliferation
Macaca mulatta, Gene Ontology annotations

Any process that stops, prevents or reduces the rate or extent of lymphocyte proliferation.

Identifier: GO:0050672
Synonyms: down regulation of lymphocyte proliferation; down-regulation of lymphocyte proliferation; downregulation of lymphocyte proliferation
Parent terms: is a negative regulation of mononuclear cell proliferation; is a regulation of lymphocyte proliferation; is a negative regulation of lymphocyte activation
Regulates: negatively regulates lymphocyte proliferation
Child terms with annotated genes: negative regulation of B cell proliferation (8); negative regulation of T cell proliferation (41)
Aspect: biological process
Evidence codes: IEA electronic annotation

Genes annotated directly (2):
- F7DYX8: involved in, IEA
- SOX11 (SRY-box transcription factor 11): involved in, IEA

Further genes annotated to more specific terms (47):
VSIR, LOC100427967, FOXP3, TNFRSF21, CRTAM, PLA2G2A, TARM1, TYROBP, GPNMB, SDC4, TMEM131L, IHH, VSIG4, TWSG1, FOXJ1, PLA2G5, ATM, ZBTB7B, PLA2G2F, DLG5, VTCN1, PRKAR1A, BTLA, HAVCR2, CD274,
TNFRSF13B, PTPN11, MAMU-E, A0A1D5QGH4, PDCD1LG2, LOC106993942, drb1, PRNP, CEBPB, CD300A, GLMN, LAPTM5, LILRB1, IL10, TNFRSF14, ARG1, ARG2, IL4I1, RC3H1, PLA2G2D, BMP4, CTLA4
